Organism: Schizosaccharomyces pombe
Source: Gene Ontology annotations
Aspect: biological process
Evidence codes: IMP mutant phenotype; ISM sequence model

Genes annotated directly (2):
- pps1 (CDP-diacylglycerol-serine O-phosphatidyltransferase Pps1): involved in, IMP PMID:27852900
- SPOM_SPAPB1A10.07C (sphingolipid biosynthesis protein): involved in, ISM

Further genes annotated to more specific terms (1):
atg15

GO term: phosphatidylserine metabolic process
The chemical reactions and pathways involving phosphatidylserines, any of a class of glycerophospholipids in which the phosphatidyl group is esterified to the hydroxyl group of L-serine. They are important constituents of cell membranes.
Identifier: GO:0006658
Synonyms: phosphatidylserine metabolism
Parent terms: is a modified amino acid metabolic process; is a glycerophospholipid metabolic process
Child terms with annotated genes: phosphatidylserine biosynthetic process (1); phosphatidylserine catabolic process (1)
